Organism: Mus musculus
Source: singleCellBase
Tissue: Spinal cord

Markers, PMID 32149735 (4):
Ccl17 Ccr7 Flt3 Kmo

Cell type: Dendritic cells, Spinal cord
Papers: Angiopoietin-2 blockade ameliorates autoimmune neuroinflammation by inhibiting leukocyte recruitment into the CNS
